# Iron

Organism: Homo sapiens
Source: Harmonizome dataset dbGAP Gene-Trait Associations
Set type: trait
Association: gene-trait associations curated from genetic association studies
Measurement: genetic association by data aggregation from genome-wide association and other genetic association studies

Genes (154):
TF, TMPRSS6, HFE, SLC17A1, TFR2, TTC7B, MAD1L1, CARMIL1, SHC4, STOM, GRM7, SLC44A3, DLGAP1, PTPRM, LINC00189, CAPN13, TGFBI, CASC15, LPL, CTIF, CD109, NELL1, ZNF592, UHRF1, TAFA2,
MRFAP1L1, CHCHD6, CTTNBP2, IST1, LIPC, EPB41L3, FAM13A, GRM1, MLLT3, TSHZ3, NCS1, F13A1, MOB3B, MYO10, SIRPB2, CDK5RAP1, SLC4A7, KCNMA1, CACNA2D4, LRTM2, ENPP4, CHSY3, ATXN7L1, ALMS1, WRN,
SLC8A3, PLXNC1, ESD, SHISA6, CCDC162P, TREM1, KCTD17, LPAR5, THSD7A, FABP3, EDAR, SLC8A1, KCNQ5, MMRN1, NFASC, ALPK3, COLQ, PAK6, ELMOD2, DLGAP3, NUMB, KIF5C, SH3GL2, MRPL3, PTPRD,
PRKN, MTCL2, SIM2, ADGB, FARP1, GCM1, TSPEAR, KRTAP10-4, ALOX5AP, NALCN, ABCA13, CNTNAP5, CHSY1, MEGF11, KLHL14, CFAP54, OLFM1, EIF6, SUGP1, CACNA2D3, AGPAT4, KDM4B, PALLD, LYSMD2, CSMD1,
TBC1D27P, SPMIP3, TENM3, DLC1, FBXL13, IGF1R, CLIC5, FMN1, PATJ, GARIN3, GRIK2, ATP2B4, TTC17, ELF2P2, ZIC5, ETV1, SGCZ, LRRC8A, TCF12, PRPF18, PTTG1, NCOR2, BBOX1, NBAS, KLK14,
GLI3, C9, PLXNA1, SUSD1, CPN1, METTL13, PZP, TGM5, RNF157, NBEA, CORO2A, RAPGEF5, PARVA, SOX13, CPNE4, TMOD2, SMCHD1, CCDC172, SELENOS, BCAS1, CADPS, KIAA0319, DDX27, LTBP1, LRRTM4,
PRLR, TSHZ2, DTNB, ZNF12
